Organism: Bos taurus
Source: Gene Ontology annotations
Aspect: biological process
Evidence codes: IEA electronic annotation

Genes annotated directly (1):
- LONP1 (lon peptidase 1, mitochondrial): involved in, IEA

GO term: oxidation-dependent protein catabolic process
The chemical reactions and pathways resulting in the breakdown of a protein or peptide by hydrolysis of its peptide bonds, initiated by the oxidation of one or more amino acid residues in the protein.
Identifier: GO:0070407
Synonyms: oxidation-dependent protein breakdown; oxidation-dependent protein catabolism; oxidation-dependent protein degradation; oxidation-dependent proteolysis; oxidized protein catabolic process
Parent terms: is a modification-dependent protein catabolic process
